negative regulation of mitochondrial membrane potential
Homo sapiens, miEAA, miRPathDB GO Biological process mature

microRNAs (1):
- hsa-miR-145-5p
